ARGFX (arginine-fifty homeobox)
Homo sapiens, ChEA3 tissue library, upper GI

Content: genes co-expressed with the factor in samples of this tissue

Co-expressed genes (300):
CTD-2533K21.1, RP11-47G4.1, FAM86GP, LAMTOR5P1, RP4-728D4.3, RP3-522D1.2, NTN5, RPS7P15, RP3-403A15.1, GPR143, RPL23AP55, SNRPCP13, SOHLH2, CDK14, UVSSA, NOP56P2, RPL21P133, WDR55, TARS3, RHD, RADX, RP11-29H23.5, POLN, ABCB7, ST7,
ADRB3, CH17-248H7.3, COL26A1, CH17-164J11.1, RBM28, SNAPC1, TENT2, ZNF248, AQP11, NDUFA9P1, LIMS2, ZDHHC17, RAB15, KLHL27, FBXO3, CTD-2547L16.3, SOX7, IMPDH1P10, ZC3H11A, INHCAP, RP11-1070A24.1, CLMP, RP11-701I24.1, HOXB4, RP11-114G11.3,
TOGARAM1, CTD-2021A8.3, AC009237.8, ADAMTS19, MED10, AMER3, SNX2, EIF1AXP1, SNCAIP, C22orf39, RP11-271C24.3, RP11-34P1.1, HECW2, VCPIP1, KSR1, SS18L1, ZNF962P, DUXAP7, RP11-532L16.1, NXPH4, TRIM5, AC010240.2, KCNN3, GPR37, LINC01556,
TKTL1, NPHP3, TERF1P1, POR, AC138517.6, PREX2, ZNF602P, LPA, FIP1L1, DDX42, TAF11, HMGN1P15, RP11-119H12.4, AC113404.1, RP11-713H12.1, LRRC17, RPS20P35, POFUT2, AC000095.12, U2AF1L4, WDR20, AC013399.3, PLA2G15, SERBP1P1, ZNF439,
TBX22, SETD1B, AC005752.10, LPAR4, ZNF669, CD248, BEST1, LRRC3B, RPL7AP60, UBIAD1, UBA52P3, NPM1P39, NPM1P33, BTBD17, RPL17P50, WDR25, SLC71A1, MRPL22, ZNF236, SRPK2, RP11-1060J15.3, GMEB2, BCO2, ZNF232, EEF1B2P8,
CLCN7, HOXA7, ZNF497, NEU3, RPL21P119, FNBP1P1, AC017079.4, GALNT1, NPM1P36, RNF115, TTC39A, ATP8B3, P2RY10, COX15, LANCL2, TMEM39A, AL590762.6, NPM3, C5orf63, C6orf120, ANKRD16, FBXL20, ENO1P1, SHROOM2, ALDH5A1,
BAG6, NAAA, AC092569.2, PPP3CB, RP11-841C19.1, STK33P1, UBE2G2, SNRPCP3, RP11-396M11.1, GOLGA8J, GPRASP3P1, MICALL2, ZNF667, ADAMTSL2, ATF6, RP11-21G15.1, BCLAF3, CYP27C1, AC004980.9, RAX2, CLASP1, TSPYL2, POLR1C, DDX53, CTC-512J12.7,
LIG4, GLYR1, CHRNB3, LUC7L3, SLC52A2, HSPA12B, RPS11P6, MTCO3P21, NBR2, EEF1E1, VAMP7, LRRC10, SEPTIN11, CBR4, RP4-635E18.9, ZNF511, BAHCC1, CCDC27, PGS1, TIAL1, ANKRD2, ARHGAP33, ZMYM4, UBE2Q2, RP11-820K3.2,
WDR19, AXL, MEIS3, MAGEH1, RPL18P10, MTRF1L, RNMT, DNAJB4, ZCCHC4, ZNF592, SENP6, STX17, EXD1, ATF7, EML4, S1PR3, DLC1, TSHZ3, RPL7P7, UBE2O, MRM3, HSPB9, AD000671.6, KCNIP4, CACNG8,
DNAJC28, STEEP1, FO538757.1, CA11, PCBP4, SKA1, SNRPA1, MALT1, ACMSD, DDX51, ELK3, MYO1G, SCML2, NRL, HPDL, NFYA, CENPH, TDRD12, RIN1, SEC31A, ZC3H12D, CH17-13I23.3, FAM151B, ZNF783, ARNT2,
F2RL1, CREBRF, TOR3A, ZBTB8A, SPATS2, ZNF19, RPL23AP48, NOA1, BRD9, MED14, THUMPD1, TMEM106A, THEMIS, BSND, ABCB5, OR2A7, RPS11P7, C11orf58, RBM26, SGSH, IGHVII-20-3, PHLPP2, CRYZ, AC092933.3, USP29,
ZNF821, ZNF10, PRSS48, CMC1, RP11-163E9.1, DDRGK1, RPL34P26, CELF4, YJEFN3, TMPRSS7, MCEE, POLR3GL, PRPF40A, SOX12, RP1-191J18.65, OTOA, COQ3, KLHL24, ARSF, FGF18, EOLA1, SLC15A2, PFN1P2, VASN, RPL37AP1
